Organism: Caenorhabditis elegans
Source: Gene Ontology annotations
Aspect: cellular component
Evidence codes: IC inferred by curator; IDA direct assay; IEA electronic annotation

Genes annotated directly (3):
- cyc-2.1 (Cytochrome c 2.1): located in, IC PMID:2173902
- sod-2 (Superoxide dismutase): located in, IDA PMID:23895727 | part of, IEA
- sod-3 (Superoxide dismutase): part of, IDA PMID:23895727; IEA

Further genes annotated to more specific terms (83):
- asb-1 (ATP synthase F(0) complex subunit B1, mitochondrial)
- asb-2 (ATP synthase F(0) complex subunit B2, mitochondrial)
- asg-1 (putative ATP synthase subunit g 1, mitochondrial)
- asg-2 (putative ATP synthase subunit g 2, mitochondrial)
- atp-1 (ATP synthase subunit alpha, mitochondrial)
- atp-2 (ATP synthase subunit beta, mitochondrial)
- atp-4 (ATP synthase-coupling factor 6, mitochondrial)
- atp-5 (ATP synthase subunit d, mitochondrial)
- atp-6
- C06A5.3 (PWWP domain-containing protein)
- C14B9.10 (Complex III subunit 9)
- C16A3.5 (NADH dehydrogenase)
- cox-4 (Cytochrome c oxidase subunit 4)
- cox-5A (Cytochrome c oxidase subunit 5A, mitochondrial)
- cox-5B (COX5B-domain-containing protein)
- cox-6A (Cytochrome c oxidase subunit 6A, mitochondrial)
- cox-6B (Cytochrome oxidase c subunit VIb)
- cox-7C (Cytochrome c oxidase polypeptide VIIc)
- ctc-1
- ctc-2
- CYTB (cytochrome b)
- F45H10.2 (Cytochrome b-c1 complex subunit 8)
- F58F12.1 (ATP synthase subunit delta, mitochondrial)
- gas-1 (putative NADH dehydrogenase)
- hpo-18 (ATP synthase subunit epsilon, mitochondrial)
- immt-1 (MICOS complex subunit MIC60-1)
- immt-2 (MICOS complex subunit MIC60-2)
- isp-1 (Cytochrome b-c1 complex subunit Rieske, mitochondrial)
- lpd-5 (NADH dehydrogenase)
- mev-1 (Succinate dehydrogenase cytochrome b560 subunit, mitochondrial)
- ND1 (NADH dehydrogenase subunit 1)
- ND2 (NADH dehydrogenase subunit 2)
- ND3 (NADH dehydrogenase subunit 3)
- ND4 (NADH dehydrogenase subunit 4)
- ND5 (NADH dehydrogenase subunit 5)
- ndab-1 (Acyl carrier protein)
- ndab-2 (Acyl carrier protein)
- ndfl-4
- ndua-1 (NADH dehydrogenase)
- ndua-12 (putative NADH dehydrogenase)
- ndua-13 (NADH dehydrogenase)
- ndua-2 (NADH dehydrogenase)
- ndua-5 (putative NADH dehydrogenase)
- ndua-7 (NADH dehydrogenase)
- ndua-8 (NADH dehydrogenase)
- ndub-10 (NADH dehydrogenase)
- ndub-11 (NADH dehydrogenase)
- ndub-2 (putative NADH dehydrogenase)
- ndub-3 (NADH dehydrogenase)
- ndub-5 (NADH dehydrogenase)
- ndub-6 (NADH dehydrogenase)
- ndub-7 (NADH dehydrogenase)
- ndub-8 (NADH dehydrogenase)
- nduc-2 (NADH dehydrogenase)
- nduf-2.2 (Complex I-49kD)
- nduf-5 (NADH dehydrogenase)
- nduf-6 (putative NADH dehydrogenase)
- nduf-7 (putative NADH dehydrogenase)
- nduf-9 (NADH dehydrogenase)
- ndus-8 (putative NADH dehydrogenase)
- nduv-2 (putative NADH dehydrogenase)
- nduv-3 (NADH dehydrogenase)
- nuo-1 (NADH dehydrogenase)
- nuo-2 (NADH dehydrogenase)
- nuo-3 (NADH dehydrogenase)
- nuo-4 (Deoxynucleoside kinase domain-containing protein;NADH dehydrogenase)
- nuo-5 (NADH-ubiquinone oxidoreductase 75 kDa subunit, mitochondrial)
- nuo-6 (NADH dehydrogenase)
- R04F11.2 (ATP synthase F(0) complex subunit e, mitochondrial)
- R05D3.6 (Putative ATP synthase subunit epsilon, mitochondrial)
- R07E4.3 (Cytochrome b-c1 complex subunit 8)
- R53.4 (Putative ATP synthase subunit f, mitochondrial)
- sdha-1 (Succinate dehydrogenase)
- sdha-2 (Succinate dehydrogenase)
- sdhb-1 (Succinate dehydrogenase)
- sdhd-1 (Putative succinate dehydrogenase)
- T02H6.11 (Cytochrome b-c1 complex subunit 7)
- T26E3.7 (ATPase F1/V1/A1 complex alpha/beta subunit nucleotide-binding domain-containing protein)
- T27E9.2 (Cytochrome b-c1 complex subunit 6)
- ucr-2.1 (Peptidase_M16 domain-containing protein)
- Y69A2AR.18 (F-ATPase gamma subunit)
- Y82E9BR.3 (ATP synthase c subunit)
- ZC262.5 (Putative ATP synthase subunit epsilon, mitochondrial)

GO term: respiratory chain complex
Any protein complex that is part of a respiratory chain.
Identifier: GO:0098803
Synonyms: respirasome
Parent terms: is a protein-containing complex
Child terms with annotated genes: proton-transporting ATP synthase complex (20); respiratory chain complex I (42); respiratory chain complex II (succinate dehydrogenase) (5); respiratory chain complex III (8); respiratory chain complex IV (8)
